abnormal immunoglobulin v(d)j recombination
Mus musculus (genes given as human orthologs), Harmonizome dataset MPO Gene-Phenotype Associations

any anomaly in the process by which immunoglobulin V, D, and J or V and J gene segments, depending on the specific locus, are recombined within a single locus (Mammalian Phenotype Ontology, MP_0008755)

Link: http://www.informatics.jax.org/searches/Phat.cgi?id=MP:0008755
Set type: phenotype
Association: gene-phenotype associations from phenotyping studies of knockout mice
Measurement: association by various assays depending on phenotype

Genes (13):
POLM, IGKC, POLB, POLL, PAX5, SKP2, RAG2, PRKDC, IGLC1, BCL11A, TCF3, DCLRE1C, RAG1
